# RANBP3

Organism: Homo sapiens
Source: miEAA, NPInter mature

microRNAs (7):
hsa-miR-3129-5p hsa-miR-3171 hsa-miR-330-3p hsa-miR-4271 hsa-miR-4297 hsa-miR-455-3p hsa-miR-550a-5p
